Organism: Homo sapiens
Source: ChEA3, ARCHS4 co-expression library
Content: the 300 genes whose expression follows the factor's most closely across public RNA-seq samples

Co-expressed genes (300):
MTSS2, LRRC4B, MAPK8IP1, CADM4, ADGRB2, KCNQ2, BRSK1, KIF1A, GDI1, MEGF8, NLGN2, THRA, CLIP2, NRXN2, ZNF358, FAM131B, NDRG2, NYAP1, SHISA4, B3GAT1, PALM, ADGRL1, FAM168A, STMN3, DNAJB2,
CACNG7, CLIP3, LMTK3, SLC25A23, LRP3, DLG4, RIMS4, MAPT, ZBTB47, ASPNAT, EVI5L, B4GALNT4, JPH4, DIRAS1, NCS1, SPEG, CSPG5, FAM219A, ATN1, PDZD4, SEMA6C, PSD, SV2A, CLSTN1, ATP1A2,
CALM3, CACNB1, SEPTIN3, TPPP, DDN, MAP3K10, GNAO1, MAPRE3, ATP1A3, DCLK2, DAB2IP, TTBK1, ADGRB1, SCAMP5, SYNPO, JPH3, SBF1, GABBR1, APC2, NFIX, ACAP3, DYNLL2, KIF1B, ARHGEF25, BRSK2,
TNK2, MAPK8IP2, SLC22A17, SEPTIN5, ARNT2, KCNJ4, CTXN1, CTNND2, CLSTN3, MAPK8IP3, RAB6B, PIANP, FAIM2, MAP4, APLP1, OLFM2, BTBD2, NDRG4, EEF1A2, DUSP8, MGAT5B, APP, SNTA1, RGMA, CA11,
TMEM151B, APBB1, LRRC20, LYNX1, SYN1, GDF1, GRIK5, KIF3C, KNDC1, FXYD1, CNTFR, HCN2, TOM1L2, RIMS3, SCRN1, PPFIA3, KIF5A, CASKIN1, DNM1, PLEKHB1, PACSIN1, SNPH, KCNJ9, GIT1, PACS2,
PIP5K1C, CADM3, AGAP1, TLE5, RTN2, FAM171A2, CNTNAP1, ABCA2, PKD1, PRKAR1B, SDC3, CPLX1, LINGO1, CAMK2A, PCDHGC3, GRIN1, PNMA8B, LLGL1, KLC2, SYNGAP1, SYT11, FBXL16, SMARCD3, LGI3, PINK1,
TNPO2, DAAM2, NSMF, AGAP2, CEND1, NCDN, MTURN, PHYHIP, CORO2B, CERS1, ATP9A, DLGAP4, ADD1, IL17D, RUNDC3A, MAP1A, CELF3, NFE2L1, ACTA1, STX1B, DUSP26, CIC, GFAP, DDR1, QKI,
PRRC2B, TMEM59L, PAQR6, COX6A2, KLHL38, GNB1, ADORA1, TCAP, PPP2R2C, CARNS1, SYNGR1, IQSEC3, DCTN1, EPB41L1, CAMK2B, MLLT1, NPTXR, HIPK2, RBFOX1, CPLX2, MYADML2, PGAM2, CKM, ASB10, MYLK2,
SPTAN1, SGSM2, MB, FAM168B, MYOZ1, SYPL2, ITM2C, ADCY1, CASQ1, DVL1, HPCAL4, RAB3A, ZC3H7B, PYGM, ABR, TMOD4, NSG2, HS6ST1, OBSL1, TEF, SNCB, REEP2, CORO6, FITM1, ATP13A2,
SOX8, DTX3, ANKRD23, WNK2, MGAT3, NCAM1, VAMP2, YWHAG, FBXL19, PLPP7, PTPRS, CBX7, SMTNL1, KCTD2, DHRS7C, SHC3, NGEF, TMEM38A, ATXN7L3, ARHGEF4, PRKACA, MAP7D1, GPRC5B, CDK5R2, LMTK1,
COBL, PPP1R9B, KCNJ12, ZCCHC24, SPTBN2, ARHGAP35, PFKM, RAB11FIP3, TRIM54, ACTN2, FHL1, PIP4K2B, JPH2, FAM163B, DPYSL3, SMTNL2, DYRK1B, PTOV1, PDXP, UNC5A, MYOT, SRCIN1, CTIF, IDS, ABLIM2,
DCHS1, MAST2, NDFIP1, PPP2R5B, CACNG1, ATP6V0E2, PRRT2, CASTOR3P, STAC3, NACC2, S100A1, KIF1C, GPC1, ENHO, CACNA1S, PERM1, SYP, SCN1B, SLN, NEURL4, RNF187, MYBPC2, CRTC1, FBP2, ENO3

Transcription factor: ZNF853 (zinc finger protein 853)
